Organism: Homo sapiens
Source: miEAA, NPInter mature

microRNAs (97):
hsa-miR-374b-3p hsa-miR-454-3p hsa-miR-4290 hsa-miR-1290 hsa-miR-4429 hsa-miR-342-3p hsa-miR-649 hsa-miR-3164 hsa-miR-130b-3p hsa-miR-3167 hsa-miR-300 hsa-miR-589-3p hsa-miR-4295 hsa-miR-15a-3p hsa-miR-22-3p hsa-miR-545-3p hsa-miR-885-3p hsa-miR-224-3p hsa-miR-152-3p hsa-miR-876-3p hsa-miR-548n hsa-miR-301a-3p hsa-miR-376a-5p hsa-miR-3173-3p hsa-miR-432-3p
hsa-miR-192-3p hsa-miR-379-3p hsa-miR-96-5p hsa-miR-517b-3p hsa-miR-369-3p hsa-miR-4275 hsa-miR-374c-5p hsa-miR-1246 hsa-miR-148b-3p hsa-miR-15b-3p hsa-miR-548t-5p hsa-miR-377-3p hsa-miR-374a-3p hsa-miR-3121-3p hsa-miR-548p hsa-miR-219a-2-3p hsa-miR-4260 hsa-miR-320d hsa-miR-326 hsa-miR-148a-3p hsa-miR-4458 hsa-miR-2113 hsa-miR-224-5p hsa-miR-1252-5p hsa-miR-493-5p
hsa-miR-622 hsa-miR-642a-5p hsa-miR-4500 hsa-miR-3189-3p hsa-miR-130a-3p hsa-miR-140-3p hsa-miR-655-3p hsa-miR-4261 hsa-miR-4282 hsa-miR-1298-5p hsa-miR-197-3p hsa-miR-769-3p hsa-miR-139-3p hsa-miR-320c hsa-miR-493-3p hsa-miR-488-3p hsa-miR-382-3p hsa-miR-450b-3p hsa-miR-21-3p hsa-miR-522-3p hsa-miR-301b-3p hsa-miR-16-1-3p hsa-miR-424-3p hsa-miR-195-3p hsa-miR-320b
hsa-miR-513a-3p hsa-miR-330-3p hsa-miR-183-3p hsa-miR-603 hsa-miR-542-3p hsa-miR-376c-3p hsa-miR-223-3p hsa-miR-382-5p hsa-miR-1261 hsa-miR-1244 hsa-miR-582-3p hsa-miR-497-3p hsa-miR-196a-3p hsa-miR-543 hsa-miR-590-3p hsa-miR-448 hsa-miR-215-5p hsa-miR-138-2-3p hsa-miR-335-3p hsa-miR-577 hsa-miR-203a-3p hsa-miR-98-5p

microRNA set: CHUK
